Organism: Saccharomyces cerevisiae S288C
Source: Saccharomyces Genome Database phenotype annotations

Genes whose perturbation gives this phenotype (56):
- DMC1 (recombinase DMC1): null, homozygous diploid, incomplete synaptonemal complex formation; arrest late in meiotic prophase PMID:1581960
- CTF19 (Ctf19p): null, homozygous diploid, systematic mutation set, Aberrant meiotic chromosome segregation PMID:11470404; null, homozygous diploid, meiotic metaphase I, significant decrease in chromosome condensation relative to wt cells in meiotic metaphase I cells, i PMID:39705398
- IRC15 (Irc15p): null, homozygous diploid, increased meiotic chromosome missegregation PMID:18069899
- IML3 (Iml3p): null, homozygous diploid, delayed in progression through metaphase I PMID:14752166
- MAM1 (Mam1p): null, homozygous diploid, systematic mutation set, Aberrant meiotic chromosome segregation PMID:11470404
- CSM1 (Csm1p): null, homozygous diploid, systematic mutation set, Aberrant meiotic chromosome segregation PMID:11470404
- CDC40 (Cdc40p): conditional, homozygous diploid, elevated temperature (34°C), premeiotic replication occurs, but commitment to recombination at meiotic prophase nor later segrega PMID:359409
- MEI5 (Mei5p): null, homozygous diploid, systematic mutation set, no meiotic DNA replication PMID:11470404
- RRG1 (Rrg1p): null, homozygous diploid, systematic mutation set, no meiotic DNA replication PMID:11470404
- DEF1 (DNA damage-responsive RNA polymerase-degradation factor DEF1): null, homozygous diploid, efficiency of nuclear division during meiosis is decreased PMID:18069899
- EAF1 (Eaf1p): null, homozygous diploid, efficiency of nuclear division during meiosis is decreased PMID:18069899
- PBP2 (telomere maintenance protein PBP2): null, homozygous diploid, systematic mutation set, Aberrant meiotic chromosome segregation PMID:11470404
- MMS22 (Mms22p): null, homozygous diploid, increased meiotic chromosome missegregation PMID:18069899
- ATG18 (phosphoinositide binding protein ATG18): null, homozygous diploid, systematic mutation set, no meiotic DNA replication PMID:11470404
- IME2 (protein kinase IME2): reduction of function, classical genetics PMID:16684773
- VPS52 (Vps52p): null, classical genetics PMID:17645731
- CHL4 (Chl4p): null, homozygous diploid, delayed in progression through metaphase I PMID:14752166
- RIM4 (Rim4p): null, homozygous diploid, systematic mutation set, no meiotic DNA replication PMID:11470404
- CSM3 (Csm3p): null, homozygous diploid, systematic mutation set, Aberrant meiotic chromosome segregation PMID:11470404
- NPR3 (Npr3p): null, homozygous diploid, delayed meiosis PMID:18069899
- SPO22 (Spo22p): null, homozygous diploid, systematic mutation set, Aberrant meiotic chromosome segregation PMID:11470404; null, classical genetics, defective synaptonemal complex formation and delayed meiotic progression PMID:16740482
- BRE1 (E3 ubiquitin-protein ligase BRE1): null, homozygous diploid, efficiency of nuclear division during meiosis is decreased PMID:18069899
- CSM4 (Csm4p): null, homozygous diploid, systematic mutation set, Aberrant meiotic chromosome segregation PMID:11470404
- VPS54 (Vps54p): null, classical genetics PMID:17645731
- AMA1 (Ama1p): null, homozygous diploid, cells exhibit uneven meiotic nuclear divisions with ~20% arresting prior to meiosis I; cells with ab PMID:21118994
- DOM34 (ribosome dissociation factor DOM34): null, homozygous diploid, permissive temperature (30°C) PMID:9584085; null, homozygous diploid, reduced temperature (15°C) PMID:9584085
- RAD6 (E2 ubiquitin-conjugating protein RAD6): null, homozygous diploid, meiotic prophase arrest PMID:15280549
- RMR1 (Rmr1p): null, homozygous diploid, reduced meiotic gene conversion PMID:18069899
- SOH1 (mediator complex subunit SOH1): null, homozygous diploid, reduced meiotic gene conversion and increased meiotic chromosome missegregation PMID:18069899
- PMR1 (Ca(2+)/Mn(2+)-transporting P-type ATPase PMR1): null, homozygous diploid, many asci contain more than four spores PMID:18069899
- BRE5 (Bre5p): null, homozygous diploid, reduced meiotic gene conversion PMID:18069899
- DNL4 (DNA ligase (ATP) DNL4): null, classical genetics PMID:9271115
- GMC1 (putative oxidoreductase): null, homozygous diploid, delayed nuclear division during meiosis PMID:22194413
- IRR1 (cohesin subunit IRR1): reduction of function, heterozygous diploid, asci occasionally formed from cells that still had a bud attached, or asci containing >4 spores were PMID:18617290
- CDC55 (protein phosphatase 2A regulatory subunit CDC55): null, homozygous diploid, sporulation medium, fail to undergo nuclear divisions in meiosis, and remain largely mononucleate PMID:21690311; repressible, homozygous diploid, single nuclear division in only ~20% cells, no tetranucleate cells observed; cdc55 homozygous null s PMID:21690308
- CSM2 (Csm2p): null, homozygous diploid, systematic mutation set, Aberrant meiotic chromosome segregation PMID:11470404
- SLK19 (Slk19p): null, homozygous diploid, form a mixture of binucleate and trinucleate cells resulting from defects in meiosis II PMID:37530060
- MAD2 (spindle checkpoint protein MAD2): null, homozygous diploid, cells that undergo both meiotic divisions (tetrad formers) display accelerated passage through prome PMID:21697504
- CDC5 (polo kinase CDC5): reduction of function, classical genetics, Only one division occurs, producing 2-spored asci. Sister chromatids segregated to opposite poles du PMID:12717442
- SIR3 (chromatin-silencing protein SIR3): null, homozygous diploid, delayed centromere clustering, bouquet formation, homologue pairing, and meiotic divisions PMID:12734403
- SPO7 (Nem1-Spo7 phosphatase regulatory subunit SPO7): null, classical genetics PMID:9822591
- VPS51 (Vps51p): null, classical genetics PMID:17645731
- ECM11 (Ecm11p): null, homozygous diploid, Reduced number of cells replicating DNA after meiotic DNA synthesis initiated; % increase in 4N cell PMID:15598532; null, homozygous diploid, Spores show reduced viability after dissection of asci; 51% spores from ecm11 null strain survived ( PMID:15598532
- MND2 (Mnd2p): null, homozygous diploid, systematic mutation set, no meiotic DNA replication PMID:11470404; null, homozygous diploid, defects in chromatin condensation and DSB repair; loss of sister chromatid cohesion and synapsis PMID:15797380
- SPO12 (Spo12p): null, homozygous diploid, meiosis II, spindle checkpoint delay increased by 93 minutes relative to wt cells, measuring the time from cohes PMID:37018287; null, homozygous diploid, forms exclusively binucleate cells resulting from defects in meiosis II PMID:37530060
- SPO11 (DNA topoisomerase (ATP-hydrolyzing)): null, homozygous diploid, spindle checkpoint delay resulting from an absence of double-strand break induced crossover formatio PMID:37018287
- PDS1 (securin): null, classical genetics PMID:19001291
- MND1 (Mnd1p): null, homozygous diploid, systematic mutation set, no meiotic DNA replication PMID:11470404
- MEK1 (serine/threonine protein kinase MEK1): null, homozygous diploid, spindle checkpoint delay resulting from a reduction in crossover formation resulting from a decrease PMID:37018287
- SGF73 (deubiquitination module subunit SGF73): null, homozygous diploid, efficiency of nuclear division during meiosis is decreased PMID:18069899
- VPS53 (Vps53p): null, classical genetics PMID:17645731
- LGE1 (Lge1p): null, homozygous diploid, efficiency of nuclear division during meiosis is decreased PMID:18069899
- ZIP1 (Zip1p): reduction of function, classical genetics PMID:17435220; null, homozygous diploid PMID:17435220
- GMC2 (Gmc2p): null, homozygous diploid, delayed nuclear division during meiosis PMID:22194413
- MPS3 (Mps3p): reduction of function, homozygous diploid, onset of MI delayed relative to wt; reduced frequency of telomere clustering; reduction in chromosom PMID:22017544
- REC8 (Rec8p): null, homozygous diploid PMID:10412984

Further genes annotated to more specific terms (1):
MAD3

Phenotype: meiosis: abnormal
A specialized cell division in which a single diploid cell undergoes two nuclear divisions following a single round of DNA replication in order to produce four daughter cells that contain half the number of chromosomes as the diploid cell.
Child terms with annotated genes: meiosis: abnormal (nocodazole) (1)
